Transcription factor: ZNF14 (zinc finger protein 14)
Species: Homo sapiens
Database: ChEA3 tissue library, circulatory
Content: genes co-expressed with the factor in samples of this tissue

Co-expressed genes (300):
ALK, HLA-DRB2, MRPL37P1, RP5-1053E7.2, RP13-483F6.2, RP11-183C12.1, RP11-262M14.2, RP11-439K3.4, RP11-402J7.2, PDCD1, AL138479.3, CTSG, RP11-206L10.8, CLEC4A, RP11-249C24.12, TNFRSF18, CCT4P2, HPGDS, PABPC1P3, RP3-437C15.1, RP3-323K23.3, RP11-178C3.6, AF277315.13, RP11-829H16.5, TBCAP3,
ABCG5, SMPD4P1, CRIP1P4, AC090154.1, AC104843.4, HIF1AP1, ZNF101P2, TSPAN32, RP11-328L11.1, IPMKP1, NSRP1P1, CH17-262O2.2, CTLA4, ZNF165, CD1C, KB-1410C5.4, OFD1P13Y, RP11-454H13.1, RPL30P1, TRAJ53, AC011816.1, AC010150.1, AC087651.2, AL353898.1, APOOP5,
ATP13A5, PABPC1P5, HSPE1P18, TRAJ26, CLECL1, RP11-537I16.2, HPCAL4, RP11-767N6.2, RP3-403A15.1, RP11-161H23.8, CCNT2P1, TRAV26-1, SUMO1P1, TRAV13-1, TAGAP, RAD1P2, TRBV14, IL27, AC254995.1, CXorf65, RP11-640N20.1, KRASP1, OR5K2, H2BW1, CYP2D7,
RFPL2, RP11-187E13.3, RP11-108B14.4, RP11-307O1.1, EIF1P5, RP11-164N20.2, EIF1P4, S100A8, CTD-2017D15.1, FPR2, FAM209B, FXYD7, RP11-496H1.1, CTD-3141N22.1, NIPA2P2, RPL38P4, RP11-497K15.1, FMO4, CYCSP55, CYP2F1, SLC52A1, RP11-478C6.4, RP11-77K12.7, PINLYP, ALG10,
TRGV10, APOC2, RP11-753C18.8, ZNF81, RPL7AP12, RPS29P13, CRIP1P2, AMZ2P2, AC208162.1, AC225828.1, AC254847.1, CCL15, AC073551.1, TRGV3, MYL11, FCER1A, RP11-144C15.1, RP11-356M17.1, NDUFB4P9, RP4-539M6.18, RP11-511B7.1, IMMP1L, XXBAC-BCX105G6.12, AKR1C7P, CCL19,
ABHD17AP3, RP11-270C12.3, UBBP3, EEF1A1P39, RP11-23J18.1, RP11-577H5.1, FAAH2, RP11-216N21.1, H2BW2, ARSF, RP11-344N17.11, RP11-490K7.4, RPL23AP58, OR10AE3P, ELOCP32, FGF21, OTOG, RP11-91I11.1, RAC1P1, AC105052.1, ZNF8-ERVK3-1, CELA2A, PPIAP20, RPL29P25, HLA-DRB8,
RPS8P6, PAX3, SH2D1A, KRTCAP3, AC006445.6, SNRPGP1, CTC-559E9.6, RP11-490D19.8, FRG1KP, OR8S1, RFX4, AF165138.7, RP4-612B18.3, RP11-686D22.6, MRPS21P3, RP11-502F1.2, RP11-122C5.2, AL355480.3, RP11-209A2.1, RP11-666A8.11, CYCSP46, LSM3P3, RPL21P40, RP11-569A2.2, USP9YP3,
TMEM210, RP11-104C4.6, RP11-25H11.1, COX7CP1, C9orf50, RP4-736I12.1, RP11-504P24.5, DYNLL1P6, PRKCQ, RP11-654E17.2, RP11-259P15.1, TRAF6P1, TBX19, HNRNPA1P3, CASP16P, CDC42P6, NPIPA3, TRGV2, RPL21P107, RP11-365O16.1, RP11-451M19.2, FAM153A, LPAL2, CTC-463N11.1, RPL12P30,
TIGIT, C10orf143, SNX31, CTA-242H14.1, ZNF57, ENPP7P8, AC006445.7, FLACC1, MIA2, TMEM52B, SEPTIN7P3, TRGVB, SLC6A11, IPO7P1, RP3-481F12.1, CFAP52, RP11-290D2.5, SERTAD4BP, RP11-369K16.1, AC096649.1, CTD-2182N23.1, BICDL1, LYLDT1, RP11-446E24.4, GTF2IRD1P1,
CTB-51E13.1, RP11-157F20.1, TIMM17BP1, RP11-112N19.1, RP11-364B6.2, OR1J1, CTD-2651B20.5, RP11-436J20.1, RPL35AP19, RPL5P20, PRKN, MICOS10P2, COX4I1P2, AIPL1, CXCR3, PTPN6, LGALS2, RP11-631M6.2, RP11-254B13.4, EIF1P3, SPTLC1P5, OFD1, CTB-88F18.3, GPR171, BEST2,
IGSF22, RPL35P9, CCR6, RPS26P34, CCDC77, RPS3AP1, PROX2, RPL36AP6, RP11-288H12.3, RP3-399J4.2, BCRP3, CTB-31N19.4, KBTBD8, RPSAP50, AC005086.1, RPL17P1, RP11-321A17.3, AC068831.11, MTTP, CH17-472G23.2, SMIM1, RPL21P136, RP11-175I6.1, XX-CR54.1, RP11-162A23.5,
ZDHHC4P1, RPL31P59, RP11-959I15.1, AP000344.4, ARL4AP1, RP11-90H3.2, PSTK, IGDCC3, DSG3, TP53AIP1, HSD17B7P2, RP11-193F5.4, TRAV18, ARMC8P1, CFHR3, SIRPB3P, MCHR2, ELOCP18, TRAV12-3, JAKMIP2, YWHAEP7, NPM1P22, CTC-498M16.3, DOK2, TMEM92
